GO term: phospholipid transfer activity
Species: Schizosaccharomyces pombe
Database: Gene Ontology annotations
Description: Removes a phospholipid from a membrane or a monolayer lipid particle, transports it through the aqueous phase while protected in a hydrophobic pocket, and brings it to an acceptor membrane or lipid particle.
Identifier: GO:0120014
Synonyms: phospholipid carrier activity
Parent terms: is a lipid transfer activity
Child terms with annotated genes: phosphatidylcholine transfer activity (1); phosphatidic acid transfer activity (2)
Aspect: molecular function
Evidence codes: IBA biological aspect of ancestor; IC inferred by curator; ISM sequence model; ISS sequence or structural similarity; TAS traceable author statement

Genes annotated directly (6):
- vps1301 (lipid transfer protein): enables, ISS; IBA
- mdm34 (protein Mdm34): contributes to, TAS PMID:29279306
- mmm1 (ERMES complex subunit Mmm1): contributes to, TAS PMID:29279306
- mdm10 (Mdm10/Mdm12/Mmm1 complex subunit Mdm10): enables, IC
- mdm12 (ERMES complex subunit MDM12): contributes to, TAS PMID:29279306
- vps1302 (lipid transfer protein): enables, ISS; IBA

Genes annotated directly: enables, ISM (5):
csr101 csr102 csr103 pdr16 rga10

Further genes annotated to more specific terms (3):
- spo20 (phosphatidylinositol/phosphatidylcholine transfer protein Spo20)
- ups1 (phosphatidic acid transfer protein Ups1)
- ups2 (phosphatidic acid transfer protein Ups2)
